Set: giant oocytes WBPhenotype:0000405
Species: Caenorhabditis elegans
Database: WormEnrichr library RNAi Phenotypes WormBase 2018
Set type: genes associated with a phenotype

Genes (29):
ipgm-1, rnr-2, rpl-14, let-767, rpn-2, tba-1, exos-9, rpn-1, dhc-1, atp-4, lpd-7, unc-45, rnr-1, mpk-1, arf-1, efr-3, copd-1, pbs-5, rpl-23, tba-2, rpn-3, tbg-1, tba-4, osgn-1, rrsr-1,
hrpr-1, vha-12, noca-1, csn-2
